# fibroblast - Small Intestine

Organism: Homo sapiens
Source: Enrichr library HuBMAP ASCTplusB augmented 2022
Set type: marker genes of a cell type
Resource: https://hubmapconsortium.github.io/ccf-asct-reporter/

Genes (100):
ACTG2 AEBP1 AKAP12 ANTXR1 AOC3 ARHGEF17 BGN BOK C1QTNF5 C1S CACNA1H CAV1 CAVIN1 CCN2 CCN4 CD248 CH17-296N19.1 COL14A1 COL15A1 COL16A1 COL18A1 COL1A1 COL1A2 COL3A1 COL4A1
COL4A2 COL5A1 COL6A1 COL6A2 COL6A3 CSPG4 DCN DES DPT DPYSL3 EFCC1 EFS EMILIN1 FAM20C FIBIN FLNC FOXF2 FSTL1 GPR17 HES4 HMCN2 HOXC5 HSPB2 HSPB7 HSPB8
HSPG2 HTRA1 HTRA3 IGFBP2 IGFBP4 ISLR JPH2 KCTD12 LAMB1 LAMB2 LRP1 LRP3 LTBP1 LY6H MAGED4 MAGED4B MAP1B MDFI MEIS3P1 MFAP2 MFAP4 MRGPRF MYL9 NES NID1
NKX2-3 OLFML3 PAMR1 PDGFRA PHYHIP PTH1R PXDN RAB3IL1 RAMP2 RARRES2 RASL12 SCARA3 SEMA3C SHC2 SMO SMTN SOD3 SORBS1 SPARC TAGLN TENT5B TIMP3 TLE2 TPM1 TPPP3
